Organism: Homo sapiens
Source: miEAA, miRWalk GO mature

microRNAs (35):
- hsa-let-7a-5p
- hsa-miR-106b-5p
- hsa-miR-107
- hsa-miR-122-5p
- hsa-miR-124-3p
- hsa-miR-125b-5p
- hsa-miR-128-3p
- hsa-miR-132-3p
- hsa-miR-138-5p
- hsa-miR-155-5p
- hsa-miR-15a-5p
- hsa-miR-16-5p
- hsa-miR-17-5p
- hsa-miR-183-5p
- hsa-miR-192-5p
- hsa-miR-196a-5p
- hsa-miR-19b-3p
- hsa-miR-215-5p
- hsa-miR-221-3p
- hsa-miR-25-3p
- hsa-miR-26b-5p
- hsa-miR-298
- hsa-miR-29a-3p
- hsa-miR-29b-3p
- hsa-miR-29c-3p
- hsa-miR-30d-5p
- hsa-miR-328-3p
- hsa-miR-335-5p
- hsa-miR-339-5p
- hsa-miR-375-3p
- hsa-miR-484
- hsa-miR-503-5p
- hsa-miR-562
- hsa-miR-7-5p
- hsa-miR-9-5p

microRNA set: GO0004190 aspartic type endopeptidase activity
